# protein homodimerization activity (GO:0042803)

Organism: Gallus gallus
Source: miEAA, GO Annotations indirect mature

microRNAs (1):
gga-miR-16-5p
